bone growth
Canis lupus familiaris, Gene Ontology annotations

The increase in size or mass of a bone that contributes to the shaping of that bone.

Identifier: GO:0098868
Parent terms: is a organ growth; part of bone development
Child terms with annotated genes: endochondral bone growth (8)
Aspect: biological process
Evidence codes: IEA electronic annotation; ISS sequence or structural similarity

Genes annotated directly (4):
- LEP (leptin): involved in, IEA; ISS
- LEPR (leptin receptor): involved in, IEA
- NPR2 (natriuretic peptide receptor 2): involved in, IEA
- OSTN (osteocrin): involved in, IEA

Further genes annotated to more specific terms (7):
NPPC SOX9 DDR2 ATF2 EVC STC1 CER1
